Organism: Homo sapiens
Source: KEA3, BioGRID 2021 library
Content: binding partners from BioGRID

Interacting proteins (64):
CEP78, ZBTB9, XPNPEP3, KIF3B, RPL4, DCAF1, RBMXL2, RPL7A, DCAF7, UBE2D1, HSPA5, WDR62, MOAP1, LZTS2, AKAP12, KIF3C, TUBA1C, TBK1, HSPA6, DDB1, RB1CC1, APP, MAPT, RTN1, RPLP0,
NPM1, EIF2B5, NR1I2, HSPA8, DLST, HSPA1B, SIAH2, DCAF5, TERT, RNF8, SP100, KATNA1, CCP110, HSPA1A, RPS2, ATM, STK4, MDM2, HNRNPU, HSP90AA1, TP53, SSBP2, IKZF1, TUBA3C, PCMT1,
TTN, SLC25A3, UBR5, RAD54B, RPA1, SAV1, KXD1, EEF1A1P5, DAP3, RPL7, RPL18, PDHB, LRRK2, DYRK4

Kinase: DYRK2 (dual specificity tyrosine phosphorylation regulated kinase 2)
